basement membrane organization
Drosophila melanogaster, Gene Ontology annotations

A process that is carried out at the cellular level which results in the assembly, arrangement of constituent parts, or disassembly of the basement membrane.

Identifier: GO:0071711
Synonyms: basement membrane organisation
Parent terms: is a extracellular matrix organization
Child terms with annotated genes: basement membrane disassembly (3); basement membrane assembly (7)
Aspect: biological process
Evidence codes: IEA electronic annotation; IMP mutant phenotype

Genes annotated directly (14):
- Ndg (Nidogen): involved in, IMP PMID:30260959
- Mp (Multiplexin): involved in, IMP PMID:23454281
- Mmp2 (Matrix metalloproteinase 2): involved in, IMP PMID:19751719
- sktl (skittles): involved in, IMP PMID:24828534
- vkg (viking): involved in, IMP PMID:30260959
- LanA (Laminin A): involved in, IMP PMID:30260959; IMP PMID:30567930; IEA
- Pis (Phosphatidylinositol synthase): involved in, IMP PMID:24828534
- Pi4KIIIalpha (Phosphatidylinositol 4-kinase III alpha): involved in, IMP PMID:24828534
- Mmp1 (Matrix metalloproteinase 1): involved in, IMP PMID:22262460
- Col4a1 (Collagen type IV alpha 1): involved in, IMP PMID:30260959
- LanB1 (LanB1): involved in, IMP PMID:30260959; IMP PMID:30567930; IEA
- Pten (Phosphatase and tensin homolog): involved in, IMP PMID:24828534
- LanB2 (Laminin B2): involved in, IMP PMID:30260959
- Timp (Tissue inhibitor of metalloproteases): involved in, IMP PMID:19751719

Further genes annotated to more specific terms (5):
Crag, hep, prc, Pxn, SPARC
